GO term: hypothalamus cell migration
Species: Xenopus laevis
Database: Gene Ontology annotations
Description: The directed movement of a cell into the hypothalamus region of the forebrain.
Identifier: GO:0021855
Parent terms: is a cell migration; part of hypothalamus development
Child terms with annotated genes: hypothalamic tangential migration using cell-axon interactions (1)
Aspect: biological process
Evidence codes: ISS sequence or structural similarity

Genes annotated directly (1):
- foxb1.S (forkhead box B1 S homeolog): acts upstream of or within, ISS

Further genes annotated to more specific terms (1):
ndnf.L
